Organism: Homo sapiens
Source: miEAA, miRTarBase mature

microRNAs (66):
- hsa-miR-6745
- hsa-miR-558
- hsa-miR-6780a-5p
- hsa-miR-5693
- hsa-miR-92b-3p
- hsa-miR-3658
- hsa-miR-383-3p
- hsa-miR-30b-3p
- hsa-miR-4487
- hsa-miR-32-5p
- hsa-miR-3689b-3p
- hsa-miR-7977
- hsa-miR-6884-5p
- hsa-miR-3667-5p
- hsa-miR-4768-3p
- hsa-miR-208b-3p
- hsa-miR-4284
- hsa-miR-450a-1-3p
- hsa-miR-6089
- hsa-miR-1227-3p
- hsa-miR-7106-5p
- hsa-miR-363-3p
- hsa-miR-4726-5p
- hsa-miR-4524b-3p
- hsa-miR-6513-5p
- hsa-miR-548ao-3p
- hsa-miR-455-3p
- hsa-miR-550b-2-5p
- hsa-miR-3160-3p
- hsa-miR-149-3p
- hsa-miR-3122
- hsa-miR-3689c
- hsa-miR-4325
- hsa-miR-4640-5p
- hsa-miR-6788-5p
- hsa-miR-6785-5p
- hsa-miR-30c-2-3p
- hsa-miR-92a-3p
- hsa-miR-363-5p
- hsa-miR-208a-3p
- hsa-miR-887-5p
- hsa-miR-6500-3p
- hsa-miR-6516-5p
- hsa-miR-4524a-3p
- hsa-miR-4728-5p
- hsa-miR-3689a-3p
- hsa-miR-3165
- hsa-miR-6799-5p
- hsa-miR-3913-5p
- hsa-miR-25-3p
- hsa-miR-499a-5p
- hsa-miR-367-3p
- hsa-miR-3614-5p
- hsa-miR-483-5p
- hsa-miR-485-5p
- hsa-miR-4433a-3p
- hsa-miR-4329
- hsa-miR-24-3p
- hsa-miR-34b-3p
- hsa-miR-5186
- hsa-miR-7703
- hsa-miR-30c-1-3p
- hsa-miR-1273h-5p
- hsa-miR-6883-5p
- hsa-miR-6499-3p
- hsa-miR-6779-5p

microRNA set: APOBEC3F
